Organism: Homo sapiens
Source: miEAA, miRWalk GO mature

microRNAs (22):
- hsa-let-7b-5p
- hsa-let-7e-5p
- hsa-miR-1-3p
- hsa-miR-103a-3p
- hsa-miR-10b-5p
- hsa-miR-124-3p
- hsa-miR-155-5p
- hsa-miR-16-5p
- hsa-miR-186-5p
- hsa-miR-19b-3p
- hsa-miR-25-3p
- hsa-miR-26b-5p
- hsa-miR-30a-5p
- hsa-miR-320a-3p
- hsa-miR-324-3p
- hsa-miR-335-5p
- hsa-miR-34a-5p
- hsa-miR-375-3p
- hsa-miR-378a-5p
- hsa-miR-484
- hsa-miR-93-5p
- hsa-miR-98-5p

microRNA set: GO0017156 calcium ion dependent exocytosis
